# BCL11B (BCL11 transcription factor B) (part 2 of 4)

Organism: Homo sapiens
Source: GTRD 20.06
Method: at least one ChIP-seq meta-cluster of the factor in the promoter, -1000 to +100 bp from the transcription start site

Bound genes, continued:
LRRK2 HROB ERICH6 LOC101928053 STPG2 ENSG00000270316 AC008738.5 SCYL2 TMEM242 NFE2L1 COQ2 ZWINT PTTG1IP CNDP2 MAPK1IP1L MOB3B GTF2E2 BAG3 LAT ERICH1 TRAPPC5 ACTR3 UBAP2L ENSG00000205464 LINS1
NAA35 TMEM186 RNF4 ENSG00000272269 TTC19 PHF7 DMAC2 TNFRSF14 PTPRM MROH1 CNOT7 ZBTB34 SENP2 CPEB3 NINJ1 SLC25A23 MIR6790 MIR3143 UNC5A LINC01503 PTK6 RPL17-C18orf32 ACRBP SERINC3 SOX12
POLR1HASP SLC25A5 PTPN7 PCOLCE-AS1 RPA1 SETP11 ENSG00000281126 SNRPE PPP2R2A PKNOX1 PSMD8 ENSG00000254791 CD72 ENSG00000263020 ZDHHC24 DEK ZDHHC5 WDR19 TXNDC17 ECHDC1 VIRMA ACSL5 AC026202.2 KANSL3 HEATR1
DPP3 TSPAN5 ZC3HAV1 RGMB-AS1 NOTCH1 DHDDS LRRC23 ZNF286B PIK3AP1 ZNF594-DT NSUN4 RWDD3-DT SMARCAD1-DT MIA3 ZNF277 MPHOSPH9 DTX1 SMAD4 FLOT1 POLR2I ZNF77 TMEM214 MEMO1 RITA1 ZKSCAN7
NIT1 HTR5A TAF5L FOSB PGK1 RORA-AS1 RAB22A SDHC SIPA1 ITPK1 ARID3B GPLD1 SYNGR1 PDCD11 ENSG00000264538 ENSG00000266824 ST7L EIF4EBP1 LDC1P SHC1 S100A11 ESPN KDM4C ENSG00000251445 ABI1
ZFAND2A-DT CD59 RCAN3 TRAF3IP2 DHRS4L1 RPP38-DT TRAM2 CHKB-CPT1B EPN2-AS1 SF3B4 ENSG00000173366 CAMK2G PLEKHM3 RO60 CENPN NFKBIA JRK TMCO6 PCBD2 STING1 SUGCT BARHL1 CACNG2 SLC39A8 ZDHHC13
TRAPPC8 AMACR KIRREL3 ENSG00000280177 ENSG00000239523 SNORA50C MRTO4 FIGNL1 DNAAF19 CFAP184 ACVR1 MKNK2 PARD3 MIR4522 ENSG00000255198 COMMD3-BMI1 PPP1R15B RNF20 SYP TEAD3 PIAS2 SLC66A2 ALG5 OSER1-DT ENSG00000267477
COMT COMMD3 ROCK1P1 ENSG00000239445 CRIP1 CCDC57 CD101-AS1 REPS1 ENSG00000267858 STT3A-AS1 WDR1 CNOT4 CEP83 AC007881.3 KPNB1-DT FASTKD1 FAR2 LRRC8A GBA1 ERCC3 ZNF430 LNX2 TTC23L PATL1-DT FAM53A
MRPL12 SLC26A2 PPIB ENSG00000215158 DEDD2 ENSG00000273004 DCUN1D5 CCDC92B ZNF134 ROMO1 ATXN7L1 CORO1B ODAD1 REL CCDC107 BTBD10 BZW1 ARAF ANKLE2 PPP1R14B-AS1 GGACT EP400P1 TBC1D10C RPL32P27 ENSG00000166848
TAF12 CNTNAP5-DT CMTM4 GSAP AC007686.3 TMUB1 ENSG00000227540 SSBP2 ENSG00000269921 MAP4K5 RNF144B RPUSD3 MRPL41 SCML1 DNAJC11 ENSG00000264772 AC011455.1 ZNF580 LZTS2 ENSG00000261423 AL136982.7 ENSG00000244573 PNKP KYAT3 COQ8A
KCMF1 ENSG00000262481 CENPP ENSG00000263627 NAA50P2 ITGB8-AS1 NDUFV2-AS1 GPR158 NKAPP1 SLC26A11 IRF2 LOC100288637 SLC16A1 AMMECR1L PLAA MED4 B2M AADAT ENSG00000259404 ZMYM2 GATD1-DT ENSG00000268750 PIN1 ZNF3 FDFT1
MRFAP1L1 SNCA ZNF318 ENSG00000246889 ZNF398 NFKBID EFNA3 FASTKD3 PPFIA4 ABHD18 EAF2 GLB1 MED21 CHRNB1 JMJD4 DYNC2LI1 CXXC5 ENSG00000258376 RAB27A EARS2 STC2 ENSG00000271714 SRRT KHDRBS1 ARMCX5
RBM4B DISC1 RASA2 POLH MCPH1 ENSG00000259595 AL021878.2 ENDOG CAMTA1 CDADC1 DERL3 ENSG00000267852 TMEM154 ENSG00000252139 SGTA VPS37C SEC1P NELFB TTC29 NBPF26 STX10 MAN2C1 RLF CAT HADHB
PAQR4 MAVS CYC1 LACTB TXN GTF3C2-AS2 NPHP3-ACAD11 ENSG00000254314 MIDN MCM7 AC005342.1 BRSK2 SNORD101 DBF4 ENSG00000214646 AC137630.3 STXBP5 PHC1 ENSG00000158747 ZNF529-AS1 ABHD2 ENSG00000213160 ATP7A LRRC47 HEMK1
ENSG00000260641 CEP44 GINM1 LOC105370777 ENSG00000230530 ALG10 SCAMP1-AS1 AC025442.1 AVPR1A CHTF8 SNORA26 ENSG00000237436 PSMD6 AC087289.2 SLC66A3 TIGD1 ARIH2 NEMF C16orf95-DT SETMAR ARMH4 UBXN7 CENPW ZNF787 DIS3L2
TBC1D16 IFT54 AMZ2 RASSF3-AS1 RAP2B CYFIP2 SNORD84 PDCD7 ZNF48 SLC35E1 FBLN7 SFMBT1 ZNF574 C3orf52 AL391262.1 SDAD1P1 ENSG00000163156 NUDT5 MPDU1 GNAI1 STAT3 UBE2D3 XPO1 ZNF699 STAT6
CAPN1-AS1 ZCCHC24 YTHDF1 ZNF181 LINC02470 PATL2 C18orf32 EREG PHC3 C10orf143 MIR4505 FGD5P1 Z99774.1 PNRC2 MPV17 PSMD11 BTNL12P ZNF395 LOC105274304 THOC2 CHST11 FOXP1 PCBP2 GTPBP4 C11orf91
DNAJC30 SELENOI IRF7 AC026691.1 SPRED1 SLC35E4 TIGD3 COL19A1 FBXL8 HAUS3 ZNF487 UBE2E3 KANK1 PLEKHM2 PRKAG2 BCAP31 SZRD1 ENSG00000232065 TRAF2 RMP64 PLEKHO2 TECPR2 MAP2K7 PLEKHA8 ZBP1
RPS9 RPS6 ENSG00000271853 ANKIB1 AC012615.1 RHOQ CD82 LTC4S PRKACB HARBI1 ELMOD2 TIMELESS HAUS6 NBPF14 SNRPF-DT COPS8 UQCRC1 ZNF19 AC008608.2 POLG2 ME3 DDB2 DNAJA4 CHN1 NCOA4
NOAZFP AASDH CLTB COA3 AC005614.1 SLC22A20P ENSG00000277602 LETM1 TBC1D1 ETHE1 TP53INP1 NDUFC2 PCDH1 XRN1 CLASP2 UBE2V1 AL359878.1 MRPL30 VMAC OSTM1 IFRD2 TFAM FBXW11 MRPL24 ZNF497
AHSA2P MOCS2-DT VAC14 NUP153 ZNG1B ENSG00000272772 SLC38A2 ALDH3A1 CLCN2 TRUB2 ENSG00000236869 GNAL CIAO1 ENSG00000283138 ZNF217 SPPL2B TNIK VPS9D1 PPP2CB BEND5 PUS7 IFNAR2 TGDS RFX2 OGFRL1
SANBR ANKRD13A PRDM11 REXO2 SOCS1 SMPD4BP NCAPH ZNF165 ENSG00000251279 TRMT112 SLC31A1 PRPF3 EIPR1 SH3BGRL TTC32 MIR17HG UQCC4 ZNF845 EFCAB13 ATG10 PPP1R13L IFT74-AS1 SDR39U1 TRPM7 ERO1B
DNAJC19 HS2ST1 YWHAE FLNA SLC37A3 NMRK1 ENSG00000235354 TGOLN2 ACTR2 CDH17 ZYG11B DPF2 ZNF562 FAM135A HOXB9 VTI1B LEMD2 SMIM7 GEM PDCD6IP PUM1 MGA SLC41A3 STARD10 KLHL24
OSM LINC01336 SESN3 HIVEP3 NIN NLGN1 NPL RBKS ENSG00000196605 HOXA5 NME1 EMC3 BICRA WDR35-DT CDK20 DNAI4 POLR3B CLK1 ENSG00000227398 ERMARD RIC8B HMGA1 RP2 EFCAB14 BORCS8
PGD MINDY1 DAGLA WARS2-AS1 ENSG00000277830 SEPTIN5 NPW MAP2K5 FOXN3 MFNG SFXN4 CASC2 RNFT2 PNRC1-DT AHI1 HCN3 RUMY2 EOLA1-DT ADGRE3 TMEM123 NEDD9 CSGALNACT2 ESYT2 FICD GPR19
RN7SL688P ZKSCAN1 AL020996.1 MIA2-AS1 AC108134.2 CMC2 CLTC CNPY2 MAP3K9 GAREM1 ST3GAL1 TTYH3 SOBP MAST1 ADAMTS1 OMA1 MIR6813 SETD2 EEF1AKMT3 ZFAND3-DT SNORD95 ADGRV1 SIX5 MSI2 OSBP
CUL4B CDK7 UGGT1 WDR81 MBD6 TM9SF2 SEPTIN7-DT DLX2-DT DDX17 DPH3 COG4 ENSG00000254635 TNFRSF6B CIB1 TMEM94 NANOS3 LRRN1 MCM3 PROS1 EMILIN2 PARS2 HPCAL1 ISOC2 PRKD3-DT AMN
BCKDHA SEC11A ARSA AC099063.1 HECA EEF1D AC211476.2 USP3-AS1 RHOBTB3 OCIAD2 ARL2BP MIR3939 AC001226.1 B3GALT9 STRIP2 RRAGD METTL15 ENSG00000115239 MBOAT1 LIPT2-AS1 ADPRH MCF2L ENSG00000231770 BAZ2B CISD1
SESN1 ZNF71 LINC02609 TOMM22 PARP1 TCP1 TMEM225B CCT5 ZNF579 AC079174.1 DPCD CREBRF RNU6-2 ABCB6 PRMT5-DT ASPHD1 FBXO31 ENSG00000139323 ENSG00000267312 KLF13 RBM27 NSD1 CSNK1G3 SYNGR2 SRP14
TIGD5 SPIDR MINPP1 TMEM168 ZGRF1 TRMT13 ADPGK HSD17B1 CHMP1A RRP1B CENPO ANKRD33BP1 SNX27 HNRNPH1 GON7 USP7-AS1 METTL5 SPACA5 SLC9D1 ENSG00000269859 DHX34 SELENOH WDTC1 FOS AC137590.2
UBXN1 PEDS1-UBE2V1 ODR4 LIN37 WDR26 LIX1L SPAG9 GHDC CECR2 ENSG00000244627 ENSG00000258658 PPP2R3B ZNF559-ZNF177 DCAF11 ING1 POLR2C SLC25A11 PARP8 AP5S1 SMPD2 RGS12 PGLS-DT ZNF525 ZC3H7B WBP2
ARPC5L ARRDC3-AS1 RNU5E-6P LTB4R MED9 ENSG00000255121 DPY19L2P3 PIGK PIAS3 KIFBP ENSG00000237499 KDM6B CIMIP5 PALLD ATF7IP2 EFNA4 PDIA6 RREB1 RBM42 NEURL2 KDM8 ZNF337-AS1 AFG1L DLGAP4 EMG1-1
GRM1 PIK3R1 COPS7B SLC35F1 RASGRP3 ZNF551 TRAV22 LIPT1 TAPT1-AS1 XPO5 A2M-AS1 UBAP1 ENSG00000266101 BAIAP3 AKAP13 MZT2B PACSIN2 C5orf15 LINC01572 FAM216A PMS2P3 PSMB8 NSMCE2 CDC40 C12orf75
SMAD6 TAB2 STK17B CD6 ENSG00000234233 THAP10 RRP12 METAP2 AL138831.2 ALKBH3 PDIA3 ZNF664 DGCR2 MCOLN1 RAPGEF1 RPL24 NDUFA5 AC106795.3 ALKBH2 FAM131A GANAB ZNF692 PRR11 AP2M1 ENSG00000233937
GCLM RAB3IP IL4R MDM2 AC009560.1 TP53INP2 NOL12 TVP23B TMEM41A DNMT3A ZNF33B MEST FAAP20 RHOBTB1 AC012313.9 PLK3 BCAT1 ENSG00000281311 PIK3R5-DT ACLY DGKE MAPK1 CCSER2 CCS PGAP2
ENSG00000280530 ENSG00000255835 WDR38 S100A6 AMN1-AS1 KDM1A EPSTI1 NUFIP2 ZNF540 CALCOCO2 ZPR1 ACTR3B ZNF211 ENSG00000255568 MANF CAMK1D ZBTB48 GRB2 C16orf86 GCC2-AS1 NUP54 IFRD1 PDXDC1 TPM3P9 KIF18A
ENSG00000188002 LAP3 HMGB2 ATP6V1G2-DDX39B PEX13 AC090844.2 ENSG00000236790 ENSG00000272677 CCNF CNOT11 RANBP3 PRDX1 SNAP25-AS1 MMP17 LNP1 STARD4 LINC01159 ENSG00000271888 CTNNBL1 RPS29 KRAS FRAT1 LINC00665 ENSG00000282527 PTAR1
LEF1 MKNK1 BBS10 MPZL3 PRNP AAAS RNF7 PDCD2 MAP3K6 COG6 DPP7 H2AC21 ANKRD53 AP4B1 UGP2 CIDEB ENSG00000280417 NUMBL ORMDL1 LRCH4 ZNHIT3 ENSA BRD7 WDR24 SAAL1
TP53BP2 TOR1B BRD8 MAPKAPK3 SCYL3 JADE2 SERTAD3 ENSG00000260742 HTT INTS5 MYPOP PLEKHH1 SLC39A9 SMC5 AL513211.1 AC134043.2 DBNDD1 LOC124900193 UCP2 TRAK2 BRD9 RASA1 LOC283683 FAM89B SMG1
RPL23AP79 LIMS1 CD164 GSTM1 GTF2F2 ENSG00000249846 TRIM65 CD7 PKN1 SEZ6 CREBL2 PLTP SNORD58A RPS4XP16 FO704657.1 ENSG00000272081 PLCL2 ENSG00000259953 TCF25 PKD1P6 REEP4 AC093010.2 MOK MRPL22 ARAP1
PPP1R35 LRRC63 TRAF4 ZNF84 TFCP2 ARMC7 ERCC1 PRPF31 ADAP2 CCNL1 QDPR MARVELD1 DNAAF1 ZNF471 RAPGEF3 KLC2 TFAP2E-AS1 BATF HSDL1 ENSG00000255439 LINC02901 ENSG00000186184 AC004895.1 KCNA2 RAB33B
LANCL1 MRPS2 ST6GAL1 TEX14 GLMP CYP51A1-AS1 TMPPE AC120024.1 ZNF597 TOPORS CDKL1 WDR53 HEXIM1 SPG21 MTG2 COA7 UQCRC2 LPGAT1 CDC42SE1 ATP13A2 CNIH2 FARSA CNTNAP5 LINC01550 AP001453.1
AC005786.2 CDR2 AP1G1 ZNF619 FAM86C2P LRWD1 SBDSP1 RYK SRGAP3 AL022324.3 MAIP1 DECR1 TAF5 LOC107984948 LPXN YWHAH SLIRP-OT1 ENSG00000270593 MAP3K9-DT ZNF549 LMF2 ENSG00000280426 PPM1L SQLE-DT FKBP3
LINC01144 NAIF1 MVB12B PPAN LINC00426 CBLN1 ASL NDUFV2 FBXL20 CRY1 RASGRP1 PGAP1 EIF2B4 AP3M2 SNHG31 COX6B1 ENSG00000223734 LRRC45 PDCD6IPP2 SNX9-AS1 VIPAS39 ZNF726 MLKL OPRM1 PHF23
CARHSP1 MIR3678 ENSG00000267475 MSANTD2 SOCS3-DT ABCC10 LINC02569 RABGAP1L-DT MYO1D LINC01962 GPBP1L1 PSMA7 SEC61G-DT ENSG00000224467 AP001412.1 DCAF17 PAIP2B INCA1 ARHGAP1 AC079305.1 TINF2 AQR RCHY1 PARL RPS21
FBXO45 DDHD1 KIF5C MFN2 PXK UBB NEPRO-AS1 ENSG00000261614 CRYL1 DNPH1 SLC35D4 WEE2-AS1 CYB561A3 HDAC1 POP1 EIF1AD KLC1 SMAD5 WDR44 RNA5SP162 DCAF6 DMC1 SAXO5 BAHCC1 TARS2
AP001160.2 SURF4 MPRIP FKBPL H2BC4 SNRK MAF1 LINC01925 ENSG00000258982 ACADSB ZNF624 FRS3 EHMT1 CNBD2 BLTP2 PRPF40A LOC730668 RPS18 NR2C1 FRRS1 CHD3 MORN4 MT-TL1 MAP3K5 NFKB1
PPM1M IMMP2L H6PD CASP3 YPEL3-DT CHTOP SERINC5 ANAPC11 UBN2 RPS27 ZNF230 UQCC6 PIK3R3 NCOA1 SDCCAG8 DGKQ SMARCE1 COQ7-DT CCDC34 C19orf38 MYORG IL12RB1 DDX59 ZW10 STK33
DUS2 CNOT1 MAML3 ENSG00000258677 LYST AGPS KMT5A ENSG00000272969 EPHB3 MICA PNMT NUP205 EP300 EML6 TDP2 NLRX1 BNIP3L CSPP1 OAT ENSG00000186854 ENSG00000229862 EPB41L5 ENSG00000251161 HAUS8 BOD1L1
DDX24 SRPRB MYL12-AS1 KCTD16 GLT8D2 DUBR ERH MGAT4A TAOK1 YPEL2 ENSG00000235944 IL18R1 PPA2 PABPC1 COP1 SMIM12 ACTN3 RB1CC1 SNAPC5 ATR KLRK1 VEGFA ENSG00000253618 LRP3 CROCCP3
STRN4 ATIC PSMF1 NCR3LG1 RETREG3 SCAMP2 ITPR1-DT NANOS1 AKAP11 MRPS26 TOP2A CCDC148 ZNF559 SERAC1 AC069148.1 C14orf119 PROSER1 AC113398.2 ZNF493 GBA1LP IDH1 KMT2C BIVM NCAPG2 ANKH
PPP1CC FGD5-AS1 COX4I1 SIRAL1 AL158151.3 UFD1 RNGTT TRAPPC2L ENSG00000272762 QRICH1 ASB7 DDRGK1 PTRH2 ENSG00000230185 AL731577.2 COQ8B DOCK8 HIRIP3 AURKA SIRAL2 MAN1A2 ZNF75A TSEN34 CCDC169 EME1
IGF2BP2 NHP2 ENSG00000181135 TAT-AS1 SETX KHDC1-AS1 ECI2 SPACA9 ABTB1 KRT10 SLC48A1 MPPE1 AGO1 GMEB1 NUDC H4C8 CWC15 UTP23 AC025262.1 NDUFS8 SRRM2-AS1 AC005759.1 SLC25A3 KDSR SMAP1
PVRIG PCNP MTOR ZNF256 RANBP9 RASD2 BCKDK USP10 KLHL17 STAG3L5P UNC5B LRRCC1 AKT1 SNORD13 ENSG00000164053 INTS6 MYO18A ZNF441 GTF2IP12 PEX7 SPATA4 PGAM1 POLDIP3 AC145285.6 RAD21
ENSG00000279865 BAG1 PCSK5 UBR3 EIF4B AC120498.9 RAB19 SF3A1 TSKU UFM1 ENSG00000247735 TDRKH RWDD2A SARS2 RORC GDF5 FBXL13 DNAJB6 DCTN6-DT SDHAF2 ENSG00000267751 HAVCR2 RP1 CBX5 CARF
RPN2 IPO13 TMEM50A GNB1-DT RPS23 NEIL1 ENSG00000273432 KIF21B NHLRC1 ENSG00000267360 RUBCN PPIE CLOCK ENSG00000257052 INKA1 H2AC6 GZF1 RTN4R TGFBR3 CNOT2 GTPBP8 VAMP4 QTRT2 U2SURP TSG101
HSPH1 MTURN SLC61A1 SEPTIN6 NELFA LIMK1 MARCHF2 ENSG00000271099 ABHD6 SARAF TMEM181 DOT1L ENSG00000254610 PIGV CREBZF HPS5 FARS2 CREG1 ITPRID2 UBXN6 NDUFC2-KCTD14 ACAA2 ANGPTL6 THEM4 TRAP1
WDR41 SLC35A3 MIR4449 SNORA78 PROSER2-AS1 AC010761.6 COMMD2 ARPC5 SLC22A4 FUS MYDGF HRH3 RNY1 NADK2 NEDD1 MED28 GATD1 LMF1 ENSG00000260537 PSMC6 PRKAB1 IL16 MRPL53 CUEDC2 PBK
IGFLR1 GRIA2 GAK DIP2A RRP1 TP53I13 IL27RA INTS9 C11orf68 AP000347.2 HNRNPH2 ENSG00000261691 TP53RK EIF2B3 CDCA5 ATP6AP1 ENSG00000283528 RARA TMED8 ZKSCAN4 DLC1 CDC42SE2 SGSM3 TSC2 ENSG00000267282
ZNF622 AC125494.1 DPM2 SOCS4 ENSG00000233410 PPP1CB RGS19 HUS1 SMYD5 ENSG00000255136 RPL23 BLOC1S6 PRMT3 IFT140 LIMD1 DYRK1A USP18 TXNL4A TMPOP2 ZBTB33 ENSG00000227671 COIL PIF1 PPP3CA ARL5A
AC090957.1 FIZ1 PCYT2 B4GALT4 PIK3C2B SKP1 SETD1A TMEM128 SLC7A6OS TSLIG3B HSPA6 GLI4 ENSG00000228782 DCAF5 MTHFR PTRHD1 LURAP1 ATXN7L3B ZFAT ATF4 UNKL-AS1 FBXO25 ZNF324 MRPS30-DT FANCL
TWF2-DT AL033528.2 MRM1 KATNB1 ENSG00000261595 FAM120C AC133552.5 AKAP1-DT KTN1-AS1 STRAP BUD13 ANKRD37 SLC4A2 ENSG00000261485 SPOCD1 VPS26B GS1-24F4.2 PARG CEP19 PLIN3 CHMP2A LZTR1 SELENOK ACYP1 CAP1P2
TMED3 SBDS ESR2 TBCA BANK1 POLR1H HRK PRPF38B PRKY TRIM26 ENSG00000234571 HOXA4 ZNF500 CLK3 GRK6 TMEM198 LHFPL5 SLC39A11 ENSG00000235785 NUP214 MVK SETDB1 PTPDC1 ZKSCAN2-DT ANKRD23
MTCL2 MIR638 ENSG00000233975 HSPA2-AS1 NCAPD3 NEGR1 ENSG00000253320 LINC01671 USP27X-DT VPS11 TNRC18 ENSG00000237945 RNA5SP242 ZNF569 MIR5787 KIAA2013 WDR75 AC015849.2 ENSG00000258048 CNOT10 CAST APH1B C1QL1 IMPDH2 TMEM201
SLC35C1 ENSG00000253390 PMS2P4 WFDC3 TOB2 DTNB NPEPPS PM20D2 TLE1 TIMM44 CDKN1A ARPC1A IP6K1 COPS6 ASB1 GFPT1 COMMD1 YAP1 FOXN3-AS1 CTHRC1 SNHG3 MAPK6-DT ENSG00000260565 EIF4G2 FILIP1L
CSTPP1 IDI1 VPS53 H3C11 PSMB4 PDK2 GPC2 ATP13A1 CPLANE2 CRYBB2P1 AC027031.2 HHAT ENSG00000260475 ENSG00000257800 MIR4479 DHFR ST8SIA4 LINC01128 VAV2 GSPT2 AATF ANKRD24 FAM120B DRC10 CUL9
TIMMDC1 BAG5 IQCH-AS1 NIBAN3 ENSG00000249572 NSUN5 GALNT6 ZMAT1 RNF13 RPS3 ENSG00000272556 AFG3L2 CHCHD4 RNF125 DHX32 SMARCA5 TPMT MACIR MRM3 LOC124906892 AL109614.1 RAB39A UBXN2A ADD1 OSBPL8
ENSG00000256591 GGH C1orf220 GRK5 M6PR ITPA IDH3G PTP4A2 PIGP LINC02321 PSMA1 RASL10B ZNF774 PDXP-DT TLE3 TNFAIP1 PRMT7 PIPOX PABIR1 AC016257.1 C19orf47 DDX39B-AS1 ZNF689 SLC11A2 TXNDC16
SMG7 CENPA INPP5K GLIPR2 CD248 SLCO4C1 AL137856.1 DTNBP1 ENSG00000235159 VPS33A RPL5 MAP3K11 STAG3L4 TNIP2 TRIP13 FXR2 ANKZF1 UBE2G1 GCSH MRPL27 DRAM1 THAP1 LINC02018 MAK TMEM231
CDK17 S100A4 HEXIM2 TSNAX-DISC1 C22orf39 ITM2C ABCF2 RBIS SLC16A6 VIRMA-DT ZC3H4 SIAH2 MRFAP1L2 ENSG00000203497 ENSG00000267179 CAMLG PDXDC2P-NPIPB14P DDX31 TAB1 MICALL2 SNORD60 COPS7A ENSG00000283515 ENSG00000263293 MAP3K14
RFX7 ATAD5 GPHRA PELI3 RNF166 NRF1 CCT6P1 MIR3188 TBK1 SNAI3-AS1 COMMD6 ENSG00000235280 EXD3 ACYP2 HTR7P1 ENSG00000186301 OAS2 GUSBP11 ZNF182 ZNF593 FMC1 PPIP5K2 AP2A1 ALOXE3 HDDC3
CORO7-PAM16 ZBTB44-DT STAM-DT NPHP3 ANO6 HECTD1 NAXD NPAS1 TIPE1 SEMA4D METTL18 ZNF629 ADGRG6 NBEAL2 ZMPSTE24 CATIP-AS1 TCP11L2 TWF2 ENSG00000279121 ZEB1 PPP3CB ENSG00000256206 PALD1 ZMYM3 GNE
ZNF514 KIF1C ENSG00000203546 ZNF184 VCF2 AGK-DT LOC124900372 BSN-DT PLOD3 GHET1 DAB2IP VIPR2 PLK2 MIR210HG SKIC3 MARS2 CHROMR LOC100996437 HYOU1 PRUNE1 TASOR2 BUD31 TNFAIP3 NOP2 FBXW2
KBTBD6-DT ADAMTS3 SH3RF1 ITPRIP HOMER3 HELQ RALGPS2 E2F1 MDH1 HELZ CORO7 ACO1 TOP6BL ANKRD17-DT AC092944.1 VPS54 MAPK11 PHB1 PAAF1 NINJ2-AS1 TCF7L2 SAR1A ENSG00000277511 ANKRD34C-AS1 OPN3
LRRC28 ZNF521 NAA20 SQSTM1 GMFG GABARAP PAPSS1 CKAP2-DT PDE4D-AS1 PWWP3A TXNL4B ALAD WBP1 RNF113A DPP9 SERTAD3-AS1 CSTF1 ENSG00000261717 LPCAT2 KTI12 CBR1 BCAS2 E2F7 FMC1-LUC7L2 SHPRH
ENSG00000172014 ENSG00000272162 RSAD2 FAM124B SNHG4 UTP4 LETM2 GORAB MYNN GIHCG IGF1R TOMM40 PPARGC1B ENSG00000212127 ARHGDIA JADE3 SRSF6 UROD IDH3A KANSL2 LIAS CARMIL1 TERF1 CSK HLA-E
ZNF407 FUBP1 STIL GIN1 AKIRIN1 STK17A PFKFB4 TLR9 BCL11A COPB2 AC079305.3 INTS1 TMUB2 NAAA MIR378D2HG ENSG00000272894 ENSG00000203321 PHB2 RPS6KA2 CDKN3 SMYD2 SCARB1 LSS TM2D1 AGBL5
ZSCAN23 NDUFB2 PARP15 PPP3R1 TADA3 GARNL3 MIR7-3 NIBAN2 TXNDC9 CCR5AS PRC1 PRPF18 BTG2 LYAR ZNF426 B3GALT4 ENSG00000238290 ENSG00000233203 C4orf46 ZNF576 TMEM219 STK16 ENSG00000248503 CDC50A UBE2G2
SMCO4 ARFGAP2 CTSD ENSG00000215447 NSL1 TCF3 AGO3 YPEL1 NLK RB1-DT ZNF501 RAB1B ANKRD39 ATM ANKRD34A ATP6V1B2 SEC16A RRM2B ENSG00000245552 CNST CCDC61 FAM167A GAS7 NAA40 FBXW8
DDX55 SNHG17 TRANK1 DCPH1 POP7 SRCAP PPP2CA LINC01586 NMRAL1 CDC14A DISP3 TEX261 LAS1L TRA2A NR6A1 RDH10 CEP152 ENSG00000196096 SEPTIN7P9 MRPL4 ZSCAN25 DMWD SDK1 DDX39B ENSG00000253364
ENSG00000230731 CCDC124 DPH7 COASY ZNF79 NKX3-1 PINK1 PSMD2 SMO BMAL1 MDN1 USP35 RNFT1 ARHGEF3 ZNF587B SLC35F6 OTUD1 MSRB1 KLHL42 BBIP1 NUDT2 DUSP10 ANKRD6 RNU1-6P ARHGAP25
CORO1C SLIT1 LINC02614 TRAPPC14 MIGA2 AP000350.5 RNVU1-2 AGO4 HERC6 MELTF BOD1 LSP1 SOCS3 COX17 HERC3 SAP30L RPL23AP7 LINC03146 EDC3 DAPK1 SNORA13 AHCYL1 RELCH RALGPS1 DGCR8
SNORA48 MPC2 AHSA1 GCLC MAGIX TACC1 SWT1 CEP350 LRIF1 IZUMO4 TRNAU1AP ADSS1 ENSG00000240050 SUN1 ICAM1 DCDC2 ENSG00000105793 NUDT17 ADAT2 NDUFA8 ENSG00000283549 WDR12 AC016831.1 BRWD3 ENSG00000269054
UBIAD1 TRAPPC2B COPZ1 ZNF800 DOCK5 ATG3 PDPR2P SDR42E1 HIPK1 PRELID3B KIAA0753 SNU13 DDX19B GSDME NDUFB6 STOM SMPD3 STK25 EIF3H SLC35F2 TAF3 HYI COLGALT1 RMDN3 CIRBP
ALDH4A1 KPNA5 APBA1 RNF123 TRIAP1 ENSG00000167774 SNHG16 RANBP1 PLEKHB1 LRFN2 PPAT ING5 DLST ENSG00000247199 FAM110A SLC30A6-DT VPS52 AL627171.1 ARMC1 GLTC1 TMEM147-AS1 HAUS7 PPIH SCAND1 UBL5
TIMM8B LINC01126 AP002478.2 TTLL6 ENSG00000260669 AEBP1 SRA1 SENP5 SIAH1 AMH BCL9 TRIM41 SLC2A11 DCLRE1A ZNF136 HSD11B1L USP9X KIF3A GTF2I PKMYT1 RNU2-4P TYW2 RUFY2 ZNF200 VWCE
MTMR14 KCNH1 KIAA1328 AK4 ENSG00000258017 PFKP ENSG00000229970 FMO5 C5orf24 DENND5A TIMM17A ADCY7 VTRNA1-1 RPL13 CDH13-AS2 SPACA6 RABGAP1L TRAPPC1 GPAM EI24 RAB1A SMARCA2 YES1 USP38-DT GRK2
AC011445.2 THAP6 ARFGAP3 SPTLC1 AP1B1 ZFHX2 SLC7A11 NOL7 BLVRB C9orf72 RNU5D-1 CCDC159 TBL2 LMBRD2 TMX1 ZBED8 GTPBP3 SIRT4 ZNF518A TULP4 GSTM4 GNB4 PTK2B KLHL21 MON1A
AP2A2 CFAP20DC CYB5D1 ENSG00000272562 ANP32E UTS2B FAM219A GTF3C6 UGDH-AS1 PGM2L1 PHOSPHO1 USP44 FBXO33 AMIGO1 ATP6V1A AP2B1 AL139246.1 CT66 ENSG00000268784 PUSL1 SLC35A2 AGPAT3 MRPL20 PGM1 NXPE3
RNF144A MET TAF7 ATP5F1A LINC00680 MIR4437 DPP8 ERC1 MYCBP ENSG00000223935 ENSG00000224358 ACVR1B SNAP23 RPL27 TAF1A NUTM2A-AS1 ENSG00000263212 ITGA6 SKIC8 CSRP1 AZIN2 SLC75A1 HIBCH CIC NRG2
LRRC49 HJV MRPL17 ALG9 AC114489.1 RNF149 TMEM68 AC132872.1 LDLRAD4 ADISSP ATP6V0A1 MCF2L2 DOCK1 GTPBP2 AC135178.4 STAG3 ENSG00000236269 BTBD9 WDR70 KIAA0930 GADD45B FCRL6 DYNLL2-DT SBNO1 UQCRB
TRMT6 RFC2 ZNF84-DT PPP3CC GPR108 GALK1 AL139035.1 SARNP STXBP3 PYURF TRAPPC6A HPF1 IMPA1 KDSR-DT CYBRD1 MT2A DYNLT2B AC015802.4 ZNF25 PLXNB1 LINC02980 LINC00339 EID1 LRRC36 GOLPH3
AC005332.1 KLHDC9 FAM131B-AS2 ENSG00000273155 ARSG TPM1 PDLIM5 CZIB-DT MCL1 TBC1D32 ENSG00000249240 CLHC1 RSBN1 DHX36 LAPTM4A SELENOM CRABP2 ZCWPW2 CENPT ZNF547 RPUSD4 NET1 AC011466.1 PDZD2 RICTOR
PHRF1 HSF2BP ZSWIM9 TREX2 PITHD1 MANSC1 SLA COXFA4 THUMPD1 AC040934.1 LSM6 HCP5 HERC4 ATXN1 NFKBIL1 COPS2 AC093152.1 DUSP22 SUGP1 ANGEL1 MYLK TRABD-AS1 CERK AKAP7 ANXA5
LARP1B RNVU1-27 ENSG00000264488 RNU6-1039P CEP120 ITSN1 ZNF266 SARS1 TMCC1 POLG NOP10 ENSG00000120709 KAZALD1-DT RBMX2 LOC124900275 SIGLEC15 WDCP FAM221A PHF19 INTS12 SLC25A36 ASB6 SUSD6 TMED2 PSME4
ENSG00000260101 OXLD1 THUMPD3-AS1 TSNAX-DT NAMPT ZNF530 AP001267.2 ENSG00000240216 UCHL3 ATP8A1 TBC1D14 PPP1R16B MYO19 SCUBE1 TRIM59 KPNA2 ENSG00000133961 GCA MED25 H4C13 AP005329.3 ADCK1 MECP2 SARM1 WIPF2
RAB37 SNTG2 ZNF771 GMPS DPF1 PCTP KCTD18 ZNF704 FOXP4-AS1 ARF6 MAP9 AC138207.4 CKS2 ENSG00000263884 JAML RGL1 GABPA ALKBH5 PNPLA6 ATP6V1G2 TNFRSF10A RELT POLE3 SLC24A1 PINX1
LINC00602 KCNIP2 ENSG00000251131 ECSIT CHD6 AL138899.1 ALG10B TRDMT1 RABGEF1 RESF1 SLC25A40 NBR1 ZNF292 DNAJC1 EIF3A MED12 TPCN2 GINS2 DDX56 ARVCF C1QTNF1 PSMD12 NAA50 PANK1-AS1 ZNF44
CLP1 GNAZ HES4 IBTK COPS9 PARP6 CREB3 MRPL3 CCNDBP1 RNVU1-14 FRAT2 VPS37B PLCB4 HNRNPD FMNL3 FAM174A PAK4 METTL27 CCDC106 GPX1 AC009570.1 LMTK2 IFI35 COL17A1 KLHL7
SLC7A5P1 BPTF FBXL12 RPL37 SLC67A1 ENSG00000244560 EMC7 AP2S1 KCNN3 AC004839.2 DNM2 TNPO1 BMP2K-DT TRAPPC6B ZHX3 ENSG00000272195 ITPKC TLNRD1 PSMB10 GFOD2 PGBD4 ZNF611 ENSG00000279140 CAAP1 PAM16
ENSG00000250299 CCT8 NOC2L FKBP5 SKIDA1 ENSG00000244036 TTC8 CHRAC1 MGST3 COL9A2 GLYCTK ATP5MC3 GNB1L ALMS1 C9orf78 GCSAML LOC124903670 ENSG00000259066 CCDC32 EPG5 IGF2R AP001046.1 CD28 DPH6-DT AC009309.1
ENSG00000269038 RGS9 SET SDC3 CBY1 KLHDC10 NOL11 LRP11 OST4 PANK4 AL162412.1 SLC31A2 CROT SIL1 GATA3-AS1 YLPM1 PABIR2 NAGLU MRPL48 SETD5 TCTN1 MUC1 FSIP1 ZNF250 LMO7
RBBP5 RALB KCNN4 NUDT9 NARF-AS2 AC091271.1 CNEP1R1 ZC3H8 LYSMD4 AC067930.1 KIAA1586 HNRNPA0 CCDC59 KIAA1549 ENSG00000267986 RPP21 MIR301B ITGA3 ENSG00000238164 TMEM69 LIMK2 EPM2A TBC1D23 ZNF524 PIK3R5
DNAJC21 LOC100422399 ENSG00000202360 PPP1R13B MYBL1 HNRNPUL2 FRS2 MIS18A MRPS34 RILP COA5 AC073263.2 DNAJC9-AS1 GLRX5 MIR4482 SLC25A15 ENSG00000259753 EXOSC6 RTEL1 ENSG00000272459 ADAM9 ZNF410 TMEM35B EPC1-AS1 DHCR7-DT
CEP192 NDST2 SLC25A45 ENSG00000246250 TTC14-DT MCM3AP PDXP SPTY2D1 IVNS1ABP ZNF701 LOC105372430 HHATL ENSG00000250692 MTF2 ENSG00000269026 LSG1 ELL ENSG00000250159 SMARCD3 NOL8 RERG IBA57-DT CCDC121 FANCG SRI
DENR UBA6 RPL11 FGF13 BRD3 HMBOX1 ALG1 RAB11FIP4 ZNF333 ENSG00000272662 ZEB2 ENSG00000253582 LARS2 HEXA-AS1 ADAMTS10 FADS3 ENSG00000224758 BTBD6 H2BC6 MIEF1 ENSG00000250264 GINS4 PRRG2 AP5B1 ZNF8-ERVK3-1
ENSG00000273154 ITGA9-AS1 EFEMP2 NPDC1 RBM4 ELP2 KCNIP3 AZIN1 RNF139-DT ATP1A1 SLC35B3 RPS6KA5 SCRN1 LYSET NCOA5 HHIP PEX12 YBX2 POLN LRRC46 ELP3 LAMTOR5-AS1 SLC25A14 NUB1 EML1
STK40 PPP2R2D NRAV RNU6-1105P ZBTB44 CCNG2 HIBADH KLHL6 TMEM220-AS1 ARPC4 SLC25A25 ENSG00000279692 UIMC1 CCDC82 ENSG00000254887 AC084125.3 DCDC1 ZNF672 CD320 USP11 UBXN11 ENSG00000279329 NPIPB2 C1orf21 EBAG9
TATDN1 TGFA IRAG1-AS1 ENSG00000224311 HAR1B GXYLT2 ZBTB3 KRT8P12 CRELD2 RTRAF NUDT21 SEC11C SENP7 PER2 SART3 AC087289.5 ENSG00000268364 ENSG00000260404 CIAO2B AC068790.6 MSRB3 DNAJB14 LINC00957 ENSG00000226200 AGGF1
ANKRD36 Z93930.2 RAB11FIP1 ENSG00000254692 FHIP1B RCN2 STRADA NPEPPSP1 AL354919.2 ABI2 SYK WASL-DT TMEM71 SYNJ2 ESYT1 AL359710.1 PATL1 CCDC175 SAT2 COA4 KCNH6 TFB1M ATP5MF-PTCD1 ZNF850-DT SMPD1
SHLD3 FBXO15 HSBP1L1 ENSG00000214106 TMEM167A RNF152 H2BC9 IRF8 SCRT1 ACACA MTERF4 INPP5B ENO1-AS1 ATRN ZBED5-AS1 LTBP4 CUEDC1 ENSG00000279227 CHD1 C22orf46P ENSG00000260874 AC006026.3 ERG28 GAD2 TTC28-AS1
PPP1R14B NLGN2 ZNF45 HM13-AS1 MBTPS2 SIK2 PAXBP1-AS1 CASP6 NFATC1 TRIM28 IDH3B SNX14 CLN3 CHMP3 SPECC1 SLIRP COMMD7 CFAP69 RETREG1 TUT7 TTC23 CAPNS1 ENSG00000257994 TRAPPC10 MAPK8IP3
ENSG00000262304 AC034102.3 PALS2 SLC6A20 THG1L ZNF852 DYRK2 CDKN2D MND1 ZNF708 RPUSD1 AC119396.1 HSP90AA1 LOC100652758 RASSF5 XRCC5 FAM3C SERPINB1 PET117 ENSG00000223473 HSD17B1-AS1 DEPDC5 MBTPS1 BCL6B RRAGC
